Phenotype: wide sagittal suture
Species: Mus musculus
Database: Mouse Genome Informatics, Mammalian Phenotype annotations of single-gene genotypes
Description: an abnormally increased width of the sagittal suture for age-related norms
Identifier: MP:0030353
Synonyms: broad sagittal l suture; large sagittal suture; wide interparietal suture; wide longitudinal suture; wide parietal suture; wide spaced sagittal suture
Parent terms: is a abnormal sagittal suture morphology; is a wide cranial sutures

Genes whose perturbation gives this phenotype (4):
- Dbf (doublefoot): Dbf/Dbf<+> PMID:9758139
- Bnc2 (basonuclin zinc finger protein 2): Bnc2<Gt(pU21)18Imeg>/Bnc2<Gt(pU21)18Imeg> PMID:19706529
- Gli3 (GLI-Kruppel family member GLI3): Gli3<Xt-J>/Gli3<Xt-J> PMID:20570969
- Ednra (endothelin receptor type A): Ednra<m1Mhda>/Ednra<m1Mhda> PMID:27671791
